regulation of membrane potential in photoreceptor cell
Drosophila melanogaster, Gene Ontology annotations

Hyperpolarization (vertebrates) or depolarization (invertebrates) of the photoreceptor cell membrane via closing/opening of cation specific channels as a result of signals generated by rhodopsin activation by a photon.

Identifier: GO:0016057
Synonyms: changes in polarization state of photoreceptor cell membrane
Parent terms: is a regulation of membrane potential
Aspect: biological process
Evidence codes: IDA direct assay; IGI genetic interaction; IMP mutant phenotype

Genes annotated directly (7):
- SK (small conductance calcium-activated potassium channel): involved in, IDA PMID:21957252
- VGlut (Vesicular glutamate transporter): involved in, IGI with Ih PMID:25831426
- Ih (I[[h]] channel): involved in, IMP PMID:25831426
- Moe (Moesin): involved in, IDA PMID:16216927
- cac (cacophony): involved in, IGI with Ih PMID:25831426
- inaF-B (inaF-B): involved in, IMP PMID:17968007
- Ekar (Eye-enriched kainate receptor): involved in, IGI with Ih PMID:25831426; IMP PMID:25831426
